mmu-miR-671-3p
Mus musculus, RegNetwork

Targets (107):
- Efhd2 (EF hand domain containing 2)
- Ntng1 (netrin G1)
- Ugp2 (UDP-glucose pyrophosphorylase 2)
- Ccdc88b (coiled-coil domain containing 88B)
- Sfrp2 (secreted frizzled-related protein 2)
- Hoxd4 (homeobox D4)
- Map3k11 (mitogen-activated protein kinase kinase kinase 11)
- Tmc5 (transmembrane channel-like gene family 5)
- Sipa1l2 (signal-induced proliferation-associated 1 like 2)
- Jarid2 (jumonji and AT-rich interaction domain containing 2)
- Stt3b (STT3, subunit of the oligosaccharyltransferase complex, homolog B (S. cerevisiae))
- Ntf5 (neurotrophin 5)
- Prx (periaxin)
- Wdr91 (WD repeat domain 91)
- Adtrp (androgen dependent TFPI regulating protein)
- Efs (embryonal Fyn-associated substrate)
- Vps54 (VPS54 GARP complex subunit)
- Brd2 (bromodomain containing 2)
- Itga10 (integrin, alpha 10)
- Znrd2 (zinc ribbon domain containing 2)
- Tbc1d10b (TBC1 domain family, member 10b)
- Ptpn1 (protein tyrosine phosphatase, non-receptor type 1)
- Sel1l3 (sel-1 suppressor of lin-12-like 3 (C. elegans))
- Thop1 (thimet oligopeptidase 1)
- Cnnm1 (cyclin M1)
- Arhgef40 (Rho guanine nucleotide exchange factor 40)
- Ccdc32 (coiled-coil domain containing 32)
- Raet1d (retinoic acid early transcript delta)
- Wnt8a (WNT family member 8A)
- Dnajb11 (DnaJ heat shock protein family (Hsp40) member B11)
- Rela (Rela proto-oncogene, NFKB subunit)
- Tbc1d22b (TBC1 domain family, member 22B)
- Alg8 (ALG8 alpha-1,3-glucosyltransferase)
- BC004004 (cDNA sequence BC004004)
- 4933413J09Rik (RIKEN cDNA 4933413J09 gene)
- Nhsl1 (NHS like 1)
- Rnf41 (ring finger protein 41)
- Herc6 (hect domain and RLD 6)
- Semg1 (semenogelin 1)
- Tbc1d12 (TBC1D12: TBC1 domain family, member 12)
- Zfp395 (zinc finger protein 395)
- Cnppd1 (cyclin Pas1/PHO80 domain containing 1)
- Slitrk5 (SLIT and NTRK-like family, member 5)
- Npas3 (neuronal PAS domain protein 3)
- Pdap1 (PDGFA associated protein 1)
- Hmgn2 (high mobility group nucleosomal binding domain 2)
- Hmgxb4 (HMG box domain containing 4)
- Chrm1 (cholinergic receptor, muscarinic 1, CNS)
- Fbxl19 (F-box and leucine-rich repeat protein 19)
- Smyd5 (SET and MYND domain containing 5)
- Rassf1 (Ras association (RalGDS/AF-6) domain family member 1)
- Hoxb6 (homeobox B6)
- Mag (myelin-associated glycoprotein)
- Cma1 (chymase 1, mast cell)
- Orc2 (origin recognition complex, subunit 2)
- Usp9x (ubiquitin specific peptidase 9, X chromosome)
- Ppp1r12c (protein phosphatase 1, regulatory subunit 12C)
- Nmt1 (N-myristoyltransferase 1)
- Ltbr (lymphotoxin B receptor)
- Ppp2r3a (protein phosphatase 2, regulatory subunit B'', alpha)
- Camk2n2 (calcium/calmodulin-dependent protein kinase II inhibitor 2)
- Ppp4r3b (protein phosphatase 4 regulatory subunit 3B)
- Ulk4 (unc-51-like kinase 4)
- Rcan1 (regulator of calcineurin 1)
- Mrps18b (mitochondrial ribosomal protein S18B)
- Taf9b (TATA-box binding protein associated factor 9B)
- Fam3c (FAM3 metabolism regulating signaling molecule C)
- Slc2a4 (solute carrier family 2 (facilitated glucose transporter), member 4)
- Pakap (paralemmin A kinase anchor protein)
- Fbh1 (F-box DNA helicase 1)
- Srrm3 (serine/arginine repetitive matrix 3)
- Tcf21 (transcription factor 21)
- Riok1 (RIO kinase 1)
- Ttc9 (tetratricopeptide repeat domain 9)
- Slc10a7 (solute carrier family 10 (sodium/bile acid cotransporter family), member 7)
- Cacnb3 (calcium channel, voltage-dependent, beta 3 subunit)
- Larp1b (La ribonucleoprotein 1B)
- Rerg (RAS-like, estrogen-regulated, growth-inhibitor)
- Tcf7 (transcription factor 7, T cell specific)
- Cnih2 (cornichon family AMPA receptor auxiliary protein 2)
- Rgp1 (RAB6A GEF compex partner 1)
- Inppl1 (inositol polyphosphate phosphatase-like 1)
- Ampd3 (adenosine monophosphate deaminase 3)
- Trpc7 (transient receptor potential cation channel, subfamily C, member 7)
- Palm3 (paralemmin 3)
- BC017158
- Galnt1 (polypeptide N-acetylgalactosaminyltransferase 1)
- Rab5if (RAB5 interacting factor)
- Ptrh1 (peptidyl-tRNA hydrolase 1 homolog)
- Homer2 (homer scaffolding protein 2)
- Niban1 (niban apoptosis regulator 1)
- Plxdc1 (plexin domain containing 1)
- Cmtm5 (CKLF-like MARVEL transmembrane domain containing 5)
- Eif4e1b (eukaryotic translation initiation factor 4E family member 1B)
- Zfp318 (zinc finger protein 318)
- Gprc5c (G protein-coupled receptor, family C, group 5, member C)
- Ablim3 (actin binding LIM protein family, member 3)
- Apc2 (APC regulator of WNT signaling pathway 2)
- Kremen1 (kringle containing transmembrane protein 1)
- Copz2 (coatomer protein complex, subunit zeta 2)
- Dot1l (DOT1 like histone lysine methyltransferase)
- Nlrp14 (NLR family, pyrin domain containing 14)
- Plek2 (pleckstrin 2)
- Vat1 (vesicle amine transport 1)
- B3gat3 (beta-1,3-glucuronyltransferase 3)
- Tmem178b (transmembrane protein 178B)
- Hccs (holocytochrome c synthetase)
